# Mouse 12 Lamp5

Organism: Mus musculus
Source: Enrichr library Allen Brain Atlas 10x scRNA 2021
Set type: marker genes of a cell type
Resource: https://portal.brain-map.org/

Up-regulated or higher (20):
Prkar2b, Gng4, Agpat4, Ggct, Chrna7, Tceal8, A330102I10Rik, Rnf128, Ripk2, Deptor, Prkd1, Zhx3, Tnks, Bex4, Csdc2, Exoc1, Tceal5, Tbc1d8b, Cdh4, Tnfaip8l3

Down-regulated or lower (22):
- Fbxw7 (F-box and WD-40 domain protein 7)
- Dgki (diacylglycerol kinase, iota)
- Adcy2 (adenylate cyclase 2)
- Gria1 (glutamate receptor, ionotropic, AMPA1 (alpha 1))
- Stxbp5l (syntaxin binding protein 5-like)
- Marchf1 (membrane associated ring-CH-type finger 1)
- Samd12 (sterile alpha motif domain containing 12)
- Vsnl1 (visinin-like 1)
- Baiap2 (brain-specific angiogenesis inhibitor 1-associated protein 2)
- Bcl11a (BCL11 transcription factor A)
- Setbp1 (SET binding protein 1)
- Slc24a2 (solute carrier family 24 (sodium/potassium/calcium exchanger), member 2)
- Prkcg (protein kinase C, gamma)
- Osbpl6 (oxysterol binding protein-like 6)
- B3galt1 (UDP-Gal:betaGlcNAc beta 1,3-galactosyltransferase, polypeptide 1)
- Mmd (monocyte to macrophage differentiation-associated)
- Opcml (opioid binding protein/cell adhesion molecule-like)
- Tnr (tenascin R)
- Prickle1 (prickle planar cell polarity protein 1)
- Gria3 (glutamate receptor, ionotropic, AMPA3 (alpha 3))
- Gda (guanine deaminase)
- Cap2 (cyclase associated actin cytoskeleton regulatory protein 2)
